Organism: Homo sapiens
Source: ChEA3 tissue library, skin
Content: genes co-expressed with the factor in samples of this tissue

Co-expressed genes (300):
WNK3, ZNF738, NANOG, JAKMIP2, ZNF850, SALL4, ZNF714, JARID2, ZNF90, E2F5, TUNAR, ATCAY, USP44, APELA, TRIM71, GPR63, IGF2BP1, TERF1, GABRB3, CECR2, VASH2, TAFA4, PSIP1, RTL4, ZNF677,
SP4, ZFP42, CNTNAP2, LIN28A, UBE2N, SINHCAF, TMEM170A, PIPOX, ZNF253, PCYT1B, CALN1, ADD2, RP5-1155K23.4, DRAXIN, SNRPN, LIN28B, SALL2, DNMT3B, SEPHS1, ZBTB39, L1TD1, PROKR1, ARID3B, B3GALT1, NAP1L3,
ABHD17B, RASL11B, JADE1, HESX1, LARP7, PIWIL2, PIM2, HMGN3, ZNF626, EIF4E, ZNF681, TEX15, KDM2B, RPL39L, RIT2, ZSCAN2, PPM1B, ACVR2B, CALB1, TMEM132B, ZNF724, CAMKV, TMEM97, CTD-2561J22.2, NR6A1,
MATR3, SMARCA5, BNIP3P9, IL17RD, ZNF525, HELLS, NAP1L2, CRIPTO, DPPA4, CTNNA2, ZNF649, PANK1, PCDH11X, GRID2, AC011043.1, UNC5D, ZNF730, TUBB2B, ZNF682, CRYGEP, MED12L, TRIM24, PIF1, PRDM14, KBTBD8,
TET1, GLB1L3, YTHDF2, FGFBP3, STK26, VRTN, BEND4, SYT1, TRIM36, STRBP, CD200, ZNF813, OARD1, SUMO1, ZNF678, RPL23, SCML2, C2orf69, PUS7, CRIP3, CALCR, GALNT17, SYT4, RCOR2, ZFP14,
ZNF876P, ZNF418, MMD, ZNF826P, MOB4, UNC13A, TIA1, AASS, FZD3, ZFAND6, FAM131B, POLR3G, PTMA, RMI1, CCNJ, SMARCAD1, PDZD4, GNG4, KLKB1, ADAMTS20, CHST6, ZNF93, ACLY, FAM184A, CENPVL1,
RP11-141O19.1, DZANK1, ANKRD18CP, CTD-3030D20.1, IGF2BP3, RIMS4, CABP5, SNIP1, MBTD1, PKIB, VANGL2, MAGEL2, SUMO2, PRM1, PHC1, ZMAT4, MAT2B, HNRNPH1, BEND3, CRMP1, RP11-385M4.3, RP11-382A20.3, TRA2A, DCP2, SRSF2,
ZNF92, MSH2, G2E3, RAB33B, COL9A1, STYX, PHF21B, CBX2, NMRK2, KIF1A, LRIG2, SYT6, C4orf46, ZDHHC22, POLI, RNF2, RAB17, HTR2C, NLN, RIMKLA, B3GAT1, OTX2, DCAF4L1, RHNO1, CDCA7L,
ZIC3, RAB3C, CTDSPL2, AK7, LRRC3B, MSANTD3-TMEFF1, KIF5C, LSM14A, SRRM1, ANKRD46, CHEK2, KLHL23, LSM11, ABHD12B, PTPRD, RAMAC, LBR, VBP1, STXBP5L, ADCY2, CH507-9B2.9, NR5A2, PROM1, PPP2R1B, SEMA6A,
TCERG1, FUT9, ZNF548, KLHDC7A, IGSF1, FAM124A, NKAIN1, RP11-478C6.6, DNA2, RIMKLB, CYYR1, LRRN1, GABRA5, RWDD4, KCTD8, MTF2, AK4, P2RY1, ZNF483, ZDHHC19, FREM2, COIL, KLHL7, ARHGAP12, GULP1,
RP1-278E11.3, ZBTB18, AC005251.3, GPC2, HSF2, HNRNPA0, NUP35, MRPL42, PREPL, CPSF6, ZNF462, DLGAP5, CENPV, DNAJC19P6, GRSF1, UGP2, CA13, PHC1P1, ZIC2, KIRREL2, RND2, ADGRV1, DCAF12L1, REST, MIS18BP1,
ZNF732, ADSS2, PPP1R2, TDRP, DPPA2, PTBP2, RALYL, PRRG1, LL0XNC01-16G2.1, PPP6C, CNOT7, FGFR4, BMPR1A, AC124312.1, HMGN2P30, HMGB1, BTF3L4, ZSCAN10, MTMR9, DSTNP5, SKIDA1, CNMD, GDF3, CHD7, FCF1P3

Transcription factor: ZIK1 (zinc finger protein interacting with K protein 1)
